SEMA6D (Homo sapiens): relations recorded in MSigDB transcription factor motif sets

SEMA6D has its expression controlled by CEBPA; CEBPD; FOXF2; FOXL1; FOXO1; FOXO4; FOXQ1; HLF; IRF1; IRF8; LEF1; MEIS1; MYB; PAX2; PDX1; REPIN1; STAT1; STAT2; STAT5A; STAT5B; TAL1; TCF3; TCF4; TFAP4; TP53.
SEMA6D has its expression controlled by ZBTB18.